positive regulation of protein localization
Gallus gallus, Gene Ontology annotations

Any process that activates or increases the frequency, rate or extent of a protein localization.

Identifier: GO:1903829
Synonyms: positive regulation of cellular protein localisation; positive regulation of cellular protein localization; up regulation of cellular protein localisation; up regulation of cellular protein localization; up-regulation of cellular protein localisation; up-regulation of cellular protein localization
Parent terms: is a regulation of protein localization; is a positive regulation of biological process
Regulates: positively regulates intracellular protein localization
Child terms with annotated genes: positive regulation of protein transport (109); positive regulation of protein localization to chromatin (2); positive regulation of protein localization to lysosome (3); positive regulation of protein localization to cell-cell junction (3); positive regulation of protein localization to nucleus (45); positive regulation of protein localization to spindle pole body (1); positive regulation of protein localization to cilium (5); positive regulation of protein localization to mitochondrion (1); positive regulation of protein localization to cell periphery (37); positive regulation of protein localization to centrosome (5); positive regulation of protein localization to chromosome, telomeric region (2); positive regulation of protein localization to phagocytic vesicle (2); positive regulation of protein localization to kinetochore (2); positive regulation of protein localization to membrane (41); positive regulation of protein localization to endoplasmic reticulum (1); positive regulation of protein localization to endosome (14); positive regulation of protein localization to cell surface (8)
Aspect: biological process
Evidence codes: IEA electronic annotation; ISS sequence or structural similarity

Genes annotated directly (3):
- CDH2 (cadherin 2): involved in, ISS; IEA
- VIM (vimentin): involved in, IEA; ISS
- MAPRE1 (microtubule associated protein RP/EB family member 1): involved in, ISS; IEA

Genes annotated directly: involved in, IEA (10):
VPS35, DSP, JUP, SFN, MAP1A, CEP128, AMOTL2, PRKAA2, CDH1, PKP3

Further genes annotated to more specific terms (210):
A0A3Q2UD49, A0A8V0XY91, A0A8V0YI43, A0A8V0YJ50, A0A8V0ZAK7, AACS, ABCC8, ABCG1, ABHD17A, ABHD17B, ABHD17C, ACSL3, ADAM9, ADCY8, AGR2, ANKRD1, APC, ARF6, ARHGEF16, ATP13A2, ATP2B4, ATP2C1, B3GAT3, BAG3, BICD1,
C1QTNF3, C2CD2L, CACHD1, CACNA2D1, CACNG4, CAMK1, CAPN10, CARD10, CCDC88A, CD2AP, CD81, CDK5RAP3, CDK9, CENPQ, CEP131, CEP250, CEP290, CHP1, CIB1, CNST, CREBBP, CROCC, CTNND1, DCTN1, DDRGK1,
DLG1, DNM1L, DOC2B, DPP10, DSG2, DTX3L, DZIP1, ECT2, EDEM1, EDEM2, EFNA5, EGF, EGFR, EIF4G1, EP300, EPB41, EPB41L2, EPHA2, EPHA3, EZR, FBXW7, FERMT2, FGB, FGG, FRMD4A,
FUT10, FUT11, GAS6, GAS8, GCG, GCK, GN3L, GNAI1, GNL3, GOLPH3L, GPD1L, GPER1, GPR137B, GPRC6A, HCLS1, HDAC3, HSP90AB1, HYAL2, IGF1, IPO5, IPO7, ISL1, ITGA3, ITGB1, JAK1,
KIF20B, KIF5B, LAMA1, LAMB1, LAMTOR1, LARP7, LGALS3, LOC107050760, LRP1, LRP4, LRRC8A, MCRS1, MCU, MESDC2, MLLT6, MLXIPL, MSN, MUSK, MYH10, NEUROD1, NF2, NF2L, NGFR, NMD3, NUMA1,
NUP62CL, OAZ1, OAZ2, OSGIN1, PARD6A, PARK2, PARK7, PARP9, PCM1, PDCD10, PDZK1P1, PECAM1, PGRMC1, PIK3R1, PIK3R2, PINX1, PKP1, PLK3, PPID, PRKCI, PRKD1, PRPF4B, PRR5L, PTPN22, PTPN23,
RAB7L1, RAC1, RACK1, RAMP3, RAN, RAPGEF3, RBM22, RBP4, RDX, RFX6, RIC3, RIPOR1, ROCK2, RXRA, SDC4, SESN2, SLC2A2, SNX33, SORL1, SPTBN1, SQSTM1, STAC, SYT11, SYTL4, TARDBP,
TCF7L2, TENM1, TERT, TESK1, TFRC, TGFB2, TGFB3, TGFBR2, TLDC1, TLR4, TM2D3, TM7SF3, TMED10, TMEM181, TMEM97, TNFAIP6, TPR, TRAPPC12, TRIM28, TRPM5, TYK2, UBR5, VIL1, VRK1, WLS,
WWTR1, XPO4, YAP1, YWHAE, ZC3H12A, ZDHHC1, ZDHHC5, ZFAND1, ZIC1, ZPR1
